alopecia-intellectual disability syndrome 4
Homo sapiens, GenCC gene-disease validity submissions

Identifier: MONDO:0030009

Genes (1):
- LSS (lanosterol synthase): strong (autosomal recessive, Labcorp Genetics (formerly Invitae)) PMID:30401459 PMID:30723320; strong (autosomal recessive, PanelApp Australia) PMID:30723320
